Relations of Homo sapiens ALG14 in curated interaction databases, through Pathway Commons

ALG14 interacts with CD53 (BioGRID) [PMID 33961781]; CD63 (BioGRID) [PMID 33961781]; FADS3 (IntAct/BioGRID) [PMID 28514442, 33961781]; HAUS7 (IntAct/BioGRID) [PMID 26186194, 28514442, 33961781]; LRTM2 (BioGRID) [PMID 33961781]; TNFRSF10C (BioGRID) [PMID 33961781]; TSPAN1 (BioGRID) [PMID 33961781]; TSPAN31 (BioGRID) [PMID 33961781].